RPO26
Saccharomyces cerevisiae, YeastEnrichr library PPI Hubs BioGRID 2018

Set type: interaction partners of the named gene

Genes (72):
ASR1, BFR1, CDC28, CDC73, CMK1, CMK2, CMR1, CSM1, DHH1, DIS3, DOC1, DSN1, GAL11, GIS2, HHF1, HHF2, HOT1, IWR1, MLP2, NAB2, NET1, NHP6A, NHP6B, NPA3, NRD1,
ORC1, PDE2, PUF3, RET1, RGR1, RPA12, RPA135, RPA14, RPA190, RPA34, RPA43, RPA49, RPB10, RPB11, RPB2, RPB3, RPB4, RPB5, RPB7, RPB8, RPB9, RPC19, RPC25, RPC31, RPC34,
RPC40, RPC53, RPC82, RPO21, RPO31, RSP5, RTR1, SAM50, SBP1, SET2, SKI8, SLF1, SPT4, SPT5, SRB4, SRB5, SRO9, TAF14, TFG1, TFG2, TOM1, TPK2
